Organism: Homo sapiens
Source: GenCC gene-disease validity submissions

Genes (1):
- AKR1D1 (aldo-keto reductase family 1 member D1): definitive (autosomal recessive, ClinGen) PMID:12970144 PMID:20522910; strong (autosomal recessive, Labcorp Genetics (formerly Invitae)) PMID:12970144 PMID:15030995; supportive (autosomal recessive, Orphanet) PMID:12970144; definitive (autosomal recessive, G2P) PMID:12970144; 1 more

Disease: congenital bile acid synthesis defect 2
Identifier: MONDO:0009339
